# ZNF688 (zinc finger protein 688)

Organism: Homo sapiens
Source: ChEA3 tissue library, adipose
Content: genes co-expressed with the factor in samples of this tissue

Co-expressed genes (300):
ZNF414, FGF18, BCDIN3D, RPGRIP1, AC091493.1, CTD-2062F14.2, CELF5, RP11-43P5.1, ELAVL3, GBP1P1, COA6, SPATA4, MIR1915HG, KCNJ3, CYCSP35, GPR35, PPM1N, CFAP157, PCDHB1, SLC60A2P1, SDC3, FGF8, ZNF66, RPS3AP46, UBTFL9,
RP4-569D19.5, GPR85, KXD1, LANCL3, RAD51C, RNASEH2B, ZNF280B, GJD2, PPIL6, RP11-628J14.1, PAK3, MS4A10, KCNMB4, CACNA1A, ALG14, HMGN1P14, DPP6, CDKL1, DCLRE1C, MIA2, CELF4, HNF1B, PCNX2, SCUBE1, TIMM50,
SLC25A48, ZNF578, RP11-473P24.2, EFR3B, MMACHC, PGBD4, LRRC37A, SHISA2, RP11-93O17.2, STRIP2, RPS2P45, SHOX, KIAA1210, CD47, RSRC1, GRM3, CNKSR2, STK31, B3GAT2, EMX2, CDC42SE1, LLNLF-187D8.1, SHROOM1, TRIM72, WNT3,
PRRT2, SLX4IP, U2AF1L4, AFMID, SPATA17, RP11-334E6.2, RIPPLY3, BTBD9, TIAL1, ZNF284, MARVELD3, FAM234B, SLC30A7, ERCC4, SLC26A4, CCR4, KAT8, RP11-350G24.2, SLITRK5, ZNF527, VRK3, MARVELD2, RAD52, RP11-38O23.4, CPNE5,
DPF3, GPATCH2, MYO15A, SYCP3, CD3G, C16orf54, PCDHB9, MYOG, PIGX, TOX4, RP11-480O10.2, CCNI2, SULT1A1, MYO3B, ZNF70, GRIN2A, SYT12, TTC39C, PARD6B, PITX1, GDPGP1, TBC1D7, RP11-354K4.1, MIMS1, PPIAL4G,
MEMO1, CTD-2369P2.10, SERAC1, HAUS5, SUZ12P1, SAMD12, METTL2A, ZNF333, INTS6, SLC15A1, ASB15, PCSK6, NTNG1, ZNF652, KBTBD7, CDH7, SENP2, MPZL3, PTGIR, ZSWIM1, MTHFD2P1, MAFF, LRRC4C, CPEB1, FAM76A,
SYT14, PDGFA, DNMT3A, FAM110D, ADH6, METTL9, CTSLP2, ZNF836, ZNF546, RP5-994D16.11, ZNF100, DCUN1D3, CNR2, AC073055.2, KCNMB1, MRPS23, HSPA1B, ANKS1B, PCDH17, TRIM59, ADRB1, RP11-217O12.1, GABBR2, RND2, SKIDA1,
ZBTB20, ZNF268, GINS4, FAM110B, SLC41A2, ZNG1E, NMD3, TBR1, ARL4A, HEPACAM, SRCIN1, NUDT6, ARHGAP44, SRSF6, RP11-113I24.1, RUNX3, TNFRSF13C, CHST5, VDAC1P8, WDR36, ANK3, MIXL1, RBM41, MIR9-1HG, OSBPL6,
AMER3, AC000367.1, CEP41, ARID3A, ZNF570, PRKN, MS4A2, RIC3, ANKRD13D, MOGAT3, SFI1, NCALD, PIGR, AL513523.1, AL513523.2, LRRC69, STAG2, RAB12, ZNF286B, CNNM2, PRCP, TRIM41, SLC3A1, EGLN3, PDZD7,
KLLN, KAT7, COMMD4, ONECUT2, HACE1, FBXO21, CYP1A2, EYA1, WDR31, BMPR1B, REX1BD, NPFFR1, CDIN1, HINFP, GCM1, ETFBKMT, ADNP, RBM23, IL5RA, SCYL3, TNFSF13B, OCLN, PDE11A, NCAM1, ZDHHC2,
NPAS3, DNASE1, B4GALT1, HAGH, CEBPZOS, BROX, BTBD7P1, EFCAB11, HDAC9, GPR157, RGS9, MON1B, TTLL5, FANCD2, GCNT4, PIAS2, ACVR2B, TRIM38, CNDP1, EPPK1, PXMP4, USF1, FANK1, RP11-617J18.1, FGD1,
EEF1A1P14, RP11-356C4.6, ATP1B2, RP11-229P13.2, RP3-455H14.1, DR1, EEF1A1P31, PRRG3, RP11-159K7.1, BRD7P1, KRTAP5-4, DNAJC19P1, OR7E148P, CH507-42P11.1, PRAMEF17, OR4F6, HMGN1P30, YBX2P1, SEC63P2, TBC1D3JP, PTGES3P3, OR7E55P, PHF5AP1, AC008686.1, RP11-525E9.1
